microRNA set: CTC-281B15.1
Species: Homo sapiens
Database: miEAA, NPInter mature

microRNAs (60):
hsa-miR-155-3p, hsa-miR-520f-3p, hsa-miR-373-3p, hsa-miR-302d-3p, hsa-miR-532-3p, hsa-miR-218-1-3p, hsa-miR-135b-5p, hsa-miR-27b-3p, hsa-miR-302a-3p, hsa-miR-519d-3p, hsa-miR-378a-5p, hsa-miR-302e, hsa-miR-520e-3p, hsa-miR-188-3p, hsa-miR-34a-3p, hsa-miR-9-5p, hsa-miR-211-3p, hsa-miR-378i, hsa-miR-216a-3p, hsa-miR-199a-5p, hsa-miR-378b, hsa-miR-361-3p, hsa-miR-422a, hsa-miR-1251-5p, hsa-miR-542-3p,
hsa-miR-106b-3p, hsa-miR-3681-3p, hsa-miR-378f, hsa-miR-526b-3p, hsa-miR-372-3p, hsa-miR-145-3p, hsa-miR-106a-3p, hsa-miR-493-5p, hsa-miR-486-3p, hsa-miR-378e, hsa-miR-378h, hsa-miR-6866-3p, hsa-miR-199b-5p, hsa-miR-302b-3p, hsa-miR-212-5p, hsa-miR-5195-3p, hsa-miR-328-3p, hsa-miR-375-3p, hsa-miR-152-3p, hsa-miR-204-3p, hsa-miR-520b-3p, hsa-miR-520d-5p, hsa-miR-1306-3p, hsa-miR-431-5p, hsa-miR-665,
hsa-miR-342-3p, hsa-miR-520a-5p, hsa-miR-93-3p, hsa-miR-20b-3p, hsa-miR-708-3p, hsa-miR-520c-3p, hsa-miR-28-3p, hsa-miR-132-3p, hsa-miR-378c, hsa-miR-378d
